Organism: Xenopus tropicalis
Source: Gene Ontology annotations
Aspect: biological process
Evidence codes: IBA biological aspect of ancestor; IEA electronic annotation

Genes annotated directly (3):
- cerkl (CERK like autophagy regulator): involved in, IBA
- tecrl2 (trans-2,3-enoyl-CoA reductase-like 2): involved in, IBA
- tecr (trans-2,3-enoyl-CoA reductase): involved in, IBA

Genes annotated directly: acts upstream of or within, IEA (18):
- acer1 (alkaline ceramidase 1)
- acer2 (alkaline ceramidase 2)
- acer3 (alkaline ceramidase 3)
- cers1 (ceramide synthase 1)
- cers2 (ceramide synthase 2)
- cers3 (ceramide synthase 3)
- cers4 (ceramide synthase 4)
- cers5 (ceramide synthase 5)
- cers6 (ceramide synthase 6)
- psap (prosaposin (variant Gaucher disease and variant metachromatic leukodystrophy))
- sftpb (surfactant, pulmonary-associated protein B)
- smpd2 (sphingomyelin phosphodiesterase 2)
- smpd3 (sphingomyelin phosphodiesterase 3)
- smpd5l (sphingomyelin phosphodiesterase 5-like)
- sptssa (serine palmitoyltransferase small subunit A)
- sptssb (serine palmitoyltransferase small subunit B)
- st8sia1 (ST8 alpha-N-acetyl-neuraminide alpha-2,8-sialyltransferase 1)
- ugcg (UDP-glucose ceramide glucosyltransferase)

Further genes annotated to more specific terms (72):
a4galt agk asah2 b3gnt5 b4galnt1 b4galt6 cel cel.2 cerk cerkl2 degs1 degs2 degs3 dmac2 elovl1 elovl2 elovl3 elovl4 elovl5 elovl6 elovl7 fa2h gal3st1 galc gba1
gba2 gla glb1l gm2a hacd1 hacd2 hacd3 hacd4 hexb kdsr LOC100494440 LOC108644461 LOC116409696 MGC115163 naga neu1 neu3 neu3.2 neu3.3 neu4 ormdl1 ormdl2 pla2g15 samd8 sgms1
sgms2 sgpl1 sgpp1 sgpp2 smpd1 smpd4 smpdl3a smpdl3b sphk1 sphk2 sptlc1 sptlc2 sptlc3 st3gal1 st3gal2 st3gal8 st6galnac3 st6galnac4 st6galnac5 st6galnac6 tlcd3b ugt8

GO term: sphingolipid metabolic process
The chemical reactions and pathways involving sphingolipids, any of a class of lipids containing the long-chain amine diol sphingosine or a closely related base (a sphingoid).
Identifier: GO:0006665
Synonyms: sphingolipid metabolism
Parent terms: is a lipid metabolic process
Child terms with annotated genes: sphinganine-1-phosphate metabolic process (1); ceramide metabolic process (59); sphingomyelin metabolic process (8); glycosphingolipid metabolic process (29); sphingolipid biosynthetic process (59); sphingolipid catabolic process (27); sphingoid metabolic process (14)
